Human parechovirus 4 capsid protein 1AB
Homo sapiens, Enrichr library Virus-Host PPI P-HIPSTer 2020

Set type: human proteins that interact, or are predicted to interact, with a virus or viral protein
Resource: http://phipster.org/

Genes (22):
APP, ATM, B2M, BRCA1, CDK2, ESR1, FN1, GRB2, HLA-DMA, NPM1, SFN, SRC, STAT1, STAT3, TUBA1A, TUBB, YWHAB, YWHAE, YWHAG, YWHAH, YWHAQ, YWHAZ
